# CymR – Sulfur iModulon

Organism: Bacillus subtilis 168
Source: iModulonDB, dataset nicolas
Method: independent component analysis of an RNA expression compendium
Expression variance explained: 0.81%

Member genes:
- cysK (BSU_00730): cysteine synthase [Amino acid transport and metabolism]
- ybgF (BSU_02400): unknown [Amino acid transport and metabolism]
- S93 (new_261536_261647_c): 5'UTR of ybgF
- cah (BSU_03180): cephalosporin C deacetylase) [Secondary metabolite biosynthesis, transport, and catabolism]
- S114 (new_343495_343573): intergenic region
- ycgL (BSU_03190): unknown [Function unknown]
- yezD (BSU_07190): unknown
- tcyP (BSU_09130): cystine and diaminopimelate transporter [Intracellular trafficking and secretion]
- yhcN (BSU_09150): unknown [Function unknown]
- yjnA (BSU_12400): unknown [Function unknown]
- S490 (new_1430625_1430683): 5'UTR of spo0E
- BSU_misc_RNA_29 (BSU__misc_RNA_29)
- S569 (new_1630221_1630381): intergenic region
- cysH (BSU_15570): phosphoadenosine phosphosulfate sulfotransferase
- cysP (BSU_15580): sulfate transport in via proton symport
- sat (BSU_15590): sulfate adenylyltransferase
- cysC (BSU_15600): adenylyl-sulfate kinase
- S570 (new_1633963_1634060): intergenic region
- ylnD (BSU_15610): probable uroporphyrin-III C-methyltransferase
- sirB (BSU_15620): sirohydrochlorin ferrochelatase [Function unknown]
- ylnF (BSU_15630): probably precorrin-2 dehydrogenase [Coenzyme transport and metabolism]
- yrhC (BSU_27240): unknown [Function unknown]
- S1032 (new_2784919_2785000_c): intergenic region
- mccB (BSU_27250): cystathionine lyase/  homocysteine gamma-lyase
- mccA (BSU_27260): O-acetylserine-thiol-lyase [Amino acid transport and metabolism]
- S1033 (new_2787066_2787129_c): intergenic region
- mtnN (BSU_27270): methylthioadenosine nucleosidase [Amino acid transport and metabolism]
- yrrT (BSU_27280): putative AdoMet-dependent methyltransferase [Secondary metabolite biosynthesis, transport, and catabolism]
- tcyM (BSU_29350): cystine [SW|ABC transporter] (permease) [Intracellular trafficking and secretion]
- tcyL (BSU_29360): cystine [SW|ABC transporter] (permease) [Inorganic ion transport and metabolism]
- tcyK (BSU_29370): cystine [SW|ABC transporter] (binding protein) [Cell wall/membrane/envelope biogenesis]
- tcyJ (BSU_29380): cystine [SW|ABC transporter] (binding protein) [Amino acid transport and metabolism]
- snaA (BSU_29390): sulphur N-acetylase [Transcription]
- S1115 (new_3008846_3008937): 5'UTR of ytlI
- ascR (BSU_29400): alkyl-sulphur catabolism regulator, transcriptional activator ([SW|LysR family]) [Transcription]
- luxS (BSU_30670): S-ribosylhomocysteine lyase [Signal transduction]
- yxxB (BSU_39440): unknown [Function unknown]
- yxeR (BSU_39450): ethanolamine transporter in/out via proton symport [Amino acid transport and metabolism]
- yxeQ (BSU_39460): unknown [Function unknown]
- sndB (BSU_39470): N-acetylcysteine deacetylase
- yxeO (BSU_39480): putative S-(2-succino)cysteine [SW|ABC transporter] (ATP-binding protein) [Inorganic ion transport and metabolism]
- yxeN (BSU_39490): putative S-(2-succino)cysteine [SW|ABC transporter] (permease) [Inorganic ion transport and metabolism]
- yxeM (BSU_39500): putative S-(2-succino)cysteine [SW|ABC transporter] (binding protein) [Cell wall/membrane/envelope biogenesis]
- snaB (BSU_39510): S-(2-succino)cysteine N-acetyltransferase [Transcription]
- yxeK (BSU_39520): N-acetyl S-(2-succino)cysteine oxygenase

Regulator: CymR
Function: Sulfur metabolism in response to oxidative stress. Utilization and detoxification of S-(2-succino)cysteine, methionine-cysteine conversion, siroheme biosynthesis
Category: Elements
Overlap with the known regulon: precision 76%, recall 69%
